Organism: Drosophila melanogaster
Source: Gene Ontology annotations
Aspect: biological process
Evidence codes: IGI genetic interaction; IMP mutant phenotype; NAS non-traceable author statement; TAS traceable author statement

Genes annotated directly (20):
- aPKC (atypical protein kinase C): involved in, IGI with l(2)gl PMID:18094021
- baz (bazooka): involved in, IMP PMID:20430751
- CSN5 (COP9 signalosome subunit 5): involved in, IMP PMID:12397113
- Dg (Dystroglycan): involved in, IMP PMID:12441301
- grk (gurken): involved in, TAS PMID:10449356; TAS PMID:12441250
- gus (gustavus): involved in, IMP PMID:12479811
- IKKepsilon (I-kappaB kinase epsilon): involved in, IMP PMID:24019068
- l(2)gl (lethal (2) giant larvae): involved in, IMP PMID:18094021
- lic (licorne): involved in, NAS PMID:10878576
- mael (maelstrom): involved in, IMP PMID:9409682
- Moe (Moesin): involved in, IMP PMID:12360288
- nanos (nanos): involved in, NAS PMID:10878576
- orb (oo18 RNA-binding protein): involved in, IMP PMID:7926753
- par-1 (par-1): involved in, IMP PMID:16753562; IMP PMID:34856125
- Pka-C1 (Protein kinase, cAMP-dependent, catalytic subunit 1): involved in, IMP PMID:16291786; IMP PMID:7528157
- spn-F (spn-F): involved in, IMP PMID:24019068
- sqd (squid): involved in, IMP PMID:16291786
- sqh (spaghetti squash): involved in, IMP PMID:34856125
- tsu (tsunagi): involved in, IMP PMID:11691839
- vas (vasa): involved in, NAS PMID:10878576

Further genes annotated to more specific terms (53):
tud, SmD3, DCP2, egl, rump, qin, csul, dlg1, fs(1)K10, lost, Tm1, tej, CG7483, Hsp83, chic, msps, Vps25, spn-E, DCTN2-p50, vls, osk, Khc, smg, armi, lsn,
swa, scrib, papi, Rbsn-5, Rab6, cuff, exu, aub, bru1, spir, Hrb27C, Pat1, Mer, Grip128, Vps36, psq, Ge-1, mago, Chc, Sry-delta, Kots, stau, capu, Grip75, mon2,
glo, DCP1, btz

GO term: oocyte anterior/posterior axis specification
Polarization of the oocyte along its anterior-posterior axis. An example of this is found in Drosophila melanogaster.
Identifier: GO:0007314
Synonyms: oocyte anterior/posterior axis determination
Parent terms: is a oocyte axis specification; is a anterior/posterior axis specification; part of maternal determination of anterior/posterior axis, embryo
Child terms with annotated genes: germ plasm assembly (53); bicoid mRNA localization (11)
